ORGANELLE MEMBRANE CONTACT SITE
Homo sapiens, Enrichr library COMPARTMENTS Curated 2025

Set type: proteins located in a subcellular compartment
Resource: https://compartments.jensenlab.org/Search

Genes (52):
- ACSL4 (acyl-CoA synthetase long chain family member 4)
- AHCYL1 (adenosylhomocysteinase like 1)
- APOO (apolipoprotein O)
- APOOL (apolipoprotein O like)
- ATAD3A (ATPase family AAA domain containing 3A)
- ATG16L1 (autophagy related 16 like 1)
- ATG2A (autophagy related 2A)
- BCAP31 (B cell receptor associated protein 31)
- BCL2L10 (BCL2 like 10)
- BLTP1 (bridge-like lipid transfer protein family member 1)
- BLTP2 (bridge-like lipid transfer protein family member 2)
- C2CD2L (C2CD2 like)
- CANX (calnexin)
- CHCHD3 (coiled-coil-helix-coiled-coil-helix domain containing 3)
- CHCHD6 (coiled-coil-helix-coiled-coil-helix domain containing 6)
- CLCC1 (chloride channel CLIC like 1)
- CLSTN3 (calsyntenin 3)
- EIF2AK3 (eukaryotic translation initiation factor 2 alpha kinase 3)
- ESYT2 (extended synaptotagmin 2)
- ESYT3 (extended synaptotagmin 3)
- FATE1 (fetal and adult testis expressed 1)
- GRAMD1A (GRAM domain containing 1A)
- GRAMD1B (GRAM domain containing 1B)
- GRAMD1C (GRAM domain containing 1C)
- GRAMD2A (GRAM domain containing 2A)
- IMMT (inner membrane mitochondrial protein)
- MBOAT7 (membrane bound acylglycerophosphatidylinositol O-acyltransferase MBOAT7)
- MICOS10 (mitochondrial contact site and cristae organizing system subunit 10)
- MICOS13 (mitochondrial contact site and cristae organizing system subunit 13)
- MICU1 (mitochondrial calcium uptake 1)
- MOSPD2 (motile sperm domain containing 2)
- OSBPL1A (oxysterol binding protein like 1A)
- OSBPL5 (oxysterol binding protein like 5)
- PDZD8 (PDZ domain containing 8)
- PIK3R4 (phosphoinositide-3-kinase regulatory subunit 4)
- RAB32 (RAB32, member RAS oncogene family)
- RAB38 (RAB38, member RAS oncogene family)
- RMDN3 (regulator of microtubule dynamics 3)
- SARAF (store-operated calcium entry associated regulatory factor)
- SERAC1 (serine active site containing 1)
- STARD3 (StAR related lipid transfer domain containing 3)
- STARD3NL (STARD3 N-terminal like)
- STIMATE (STIM activating enhancer)
- STX17 (syntaxin 17)
- TMCC1 (transmembrane and coiled-coil domain family 1)
- TMEM41B (transmembrane protein 41B)
- TMX1 (thioredoxin related transmembrane protein 1)
- TMX2 (thioredoxin related transmembrane protein 2)
- TOMM20 (translocase of outer mitochondrial membrane 20)
- TOMM40 (translocase of outer mitochondrial membrane 40)
- VPS13A (vacuolar protein sorting 13 homolog A)
- ZFYVE1 (zinc finger FYVE-type containing 1)
